PMC8284321-supp 078827.121 Supplemental Table 2.xlsx-Signature EWS-FLI1 targets-Unnamed 2 FLI1
Homo sapiens, Enrichr library Rummagene transcription factors

Study: PMC8284321
Set type: gene sets mined from supplementary tables of open-access papers
Resource: https://rummagene.com/

Genes (147):
- ACTN1 (actinin alpha 1)
- ADAM12 (ADAM metallopeptidase domain 12)
- ADGRG1 (adhesion G protein-coupled receptor G1)
- ADM (adrenomedullin)
- ADORA2B (adenosine A2b receptor)
- AHNAK2 (AHNAK nucleoprotein 2)
- ANXA4 (annexin A4)
- ARMCX1 (armadillo repeat containing X-linked 1)
- ASS1 (argininosuccinate synthase 1)
- ATXN1 (ataxin 1)
- BHLHE40 (basic helix-loop-helix family member e40)
- BIRC2 (baculoviral IAP repeat containing 2)
- BLVRA (biliverdin reductase A)
- BMP1 (bone morphogenetic protein 1)
- BST1 (bone marrow stromal cell antigen 1)
- CAST (calpastatin)
- CD44 (CD44 molecule (IN blood group))
- CD59 (CD59 molecule (CD59 blood group))
- CD9 (CD9 molecule)
- CDC42EP3 (CDC42 effector protein 3)
- CHST3 (carbohydrate sulfotransferase 3)
- COL16A1 (collagen type XVI alpha 1 chain)
- COL1A2 (collagen type I alpha 2 chain)
- COL3A1 (collagen type III alpha 1 chain)
- COL4A2 (collagen type IV alpha 2 chain)
- COL5A2 (collagen type V alpha 2 chain)
- COL6A1 (collagen type VI alpha 1 chain)
- COL6A2 (collagen type VI alpha 2 chain)
- COL6A3 (collagen type VI alpha 3 chain)
- COL9A3 (collagen type IX alpha 3 chain)
- COTL1 (coactosin like F-actin binding protein 1)
- CREB3L1 (cAMP responsive element binding protein 3 like 1)
- CRYAB (crystallin alpha B)
- CTSL (cathepsin L)
- CTSV (cathepsin V)
- CYP1B1 (cytochrome P450 family 1 subfamily B member 1)
- DENND2A (DENN domain containing 2A)
- DKK1 (dickkopf Wnt signaling pathway inhibitor 1)
- DKK3 (dickkopf Wnt signaling pathway inhibitor 3)
- DYSF (dysferlin)
- EHD2 (EH domain containing 2)
- EHD3 (EH domain containing 3)
- EMP1 (epithelial membrane protein 1)
- ENC1 (ectodermal-neural cortex 1)
- EPAS1 (endothelial PAS domain protein 1)
- EPS8 (EGFR pathway substrate 8, signaling adaptor)
- F2RL1 (F2R like trypsin receptor 1)
- FAM114A1 (family with sequence similarity 114 member A1)
- FBN1 (fibrillin 1)
- FHL2 (four and a half LIM domains 2)
- FNDC3B (fibronectin type III domain containing 3B)
- FOSL2 (FOS like 2, AP-1 transcription factor subunit)
- FOXD1 (forkhead box D1)
- GEM (GTP binding protein overexpressed in skeletal muscle)
- GLIPR1 (GLI pathogenesis related 1)
- GLRX (glutaredoxin)
- GPC1 (glypican 1)
- HBEGF (heparin binding EGF like growth factor)
- HSPB3 (heat shock protein family B (small) member 3)
- IER3 (immediate early response 3)
- IGFBP3 (insulin like growth factor binding protein 3)
- IGFBP5 (insulin like growth factor binding protein 5)
- IGFBP7 (insulin like growth factor binding protein 7)
- IL11 (interleukin 11)
- IL4R (interleukin 4 receptor)
- ITGA4 (integrin subunit alpha 4)
- ITGA6 (integrin subunit alpha 6)
- JUN (Jun proto-oncogene, AP-1 transcription factor subunit)
- KLF6 (KLF transcription factor 6)
- KRR1 (KRR1 small subunit processome component)
- LGALS3 (galectin 3)
- LMNA (lamin A/C)
- LOX (lysyl oxidase)
- LOXL2 (lysyl oxidase like 2)
- LRRC17 (leucine rich repeat containing 17)
- LYPD1 (LY6/PLAUR domain containing 1)
- LZTS1 (leucine zipper tumor suppressor 1)
- MANBA (mannosidase beta)
- MGP (matrix Gla protein)
- MICAL2 (microtubule associated monooxygenase, calponin and LIM domain containing 2)
- MICOS10-NBL1 (MICOS10-NBL1 readthrough)
- MNDA (myeloid cell nuclear differentiation antigen)
- MPPE1 (metallophosphoesterase 1)
- MXD4 (MAX dimerization protein 4)
- MYOF (myoferlin)
- NBL1 (NBL1, DAN family BMP antagonist)
- NDRG1 (N-myc downstream regulated 1)
- NEFL (neurofilament light chain)
- NID1 (nidogen 1)
- NOL3 (nucleolar protein 3)
- NPAS2 (neuronal PAS domain protein 2)
- NR3C1 (nuclear receptor subfamily 3 group C member 1)
- NRP1 (neuropilin 1)
- NT5E (5'-nucleotidase ecto)
- NTSR1 (neurotensin receptor 1)
- P4HA2 (prolyl 4-hydroxylase subunit alpha 2)
- PCSK1 (proprotein convertase subtilisin/kexin type 1)
- PDGFA (platelet derived growth factor subunit A)
- PDLIM4 (PDZ and LIM domain 4)
- PGF (placental growth factor)
- PHLDA1 (pleckstrin homology like domain family A member 1)
- PHLDA2 (pleckstrin homology like domain family A member 2)
- PLAU (plasminogen activator, urokinase)
- PMP22 (peripheral myelin protein 22)
- POSTN (periostin)
- PPIC (peptidylprolyl isomerase C)
- PPP1R26 (protein phosphatase 1 regulatory subunit 26)
- PRSS23 (serine protease 23)
- PTX3 (pentraxin 3)
- PYGB (glycogen phosphorylase B)
- PYHIN1 (pyrin and HIN domain family member 1)
- RAI14 (retinoic acid induced 14)
- RCAN1 (regulator of calcineurin 1)
- RIPOR1 (RHO family interacting cell polarization regulator 1)
- RNASET2 (ribonuclease T2)
- RND3 (Rho family GTPase 3)
- S100A10 (S100 calcium binding protein A10)
- S100A11 (S100 calcium binding protein A11)
- S100A4 (S100 calcium binding protein A4)
- S100A6 (S100 calcium binding protein A6)
- SAT1 (spermidine/spermine N1-acetyltransferase 1)
- SEC14L2 (SEC14 like lipid binding 2)
- SEMA3A (semaphorin 3A)
- SERPINE1 (serpin family E member 1)
- SFN (stratifin)
- SIL1 (SIL1 nucleotide exchange factor)
- SLC10A3 (solute carrier family 10 member 3)
- SLC12A8 (solute carrier family 12 member 8)
- SOCS1 (suppressor of cytokine signaling 1)
- SP100 (SP100 nuclear body protein)
- SPATS2L (spermatogenesis associated serine rich 2 like)
- SPHK1 (sphingosine kinase 1)
- SPP1 (secreted phosphoprotein 1)
- SPRY2 (sprouty RTK signaling antagonist 2)
- STK32B (serine/threonine kinase 32B)
- STK39 (serine/threonine kinase 39)
- SYNJ2 (synaptojanin 2)
- TBC1D19 (TBC1 domain family member 19)
- TFPI2 (tissue factor pathway inhibitor 2)
- TGFB1I1 (transforming growth factor beta 1 induced transcript 1)
- TGFBI (transforming growth factor beta induced)
- THBS2 (thrombospondin 2)
- TM4SF1 (transmembrane 4 L six family member 1)
- TMEM158 (transmembrane protein 158)
- TNXA (tenascin XA (pseudogene))
- TNXB (tenascin XB)
- UPP1 (uridine phosphorylase 1)
